chronic inflammatory response
Homo sapiens, miEAA, miRPathDB GO Biological process mature

microRNAs (5):
- hsa-miR-200a-3p
- hsa-miR-125b-5p
- hsa-miR-23a-3p
- hsa-miR-452-5p
- hsa-miR-19a-3p
